Organism: Caenorhabditis elegans
Source: Gene Ontology annotations
Aspect: biological process
Evidence codes: IBA biological aspect of ancestor; IEA electronic annotation; IMP mutant phenotype

Genes annotated directly (3):
- spg-7 (AFG3-like protein spg-7): involved in, IMP PMID:22700657; IMP PMID:25274306; IBA; IEA
- ymel-1 (ATP-dependent zinc metalloprotease YME1 homolog): involved in, IBA
- Y47C4A.1 (AAA_lid_3 domain-containing protein): involved in, IBA

GO term: mitochondrial protein processing
The peptide cleavage of mitochondrial proteins, including cleavage contributing to their import.
Identifier: GO:0034982
Parent terms: is a protein processing
